Organism: Homo sapiens
Source: Enrichr library Rare Diseases AutoRIF Gene Lists
Set type: genes associated with a disease
Resource: https://amp.pharm.mssm.edu/geneshot/

Genes (25):
ARPIN, ASCL1, BAD, CD34, DLL3, EGFR, EPCAM, GRP, INA, KIT, KY, MAL, MEN1, MKI67, MTOR, NODAL, PGP, POMC, POU3F2, RB1, RHO, TP53, TTF1, TYR, VHL

Set: Diffuse idiopathic pulmonary neuroendocrine cell hyperplasia
